# Telomere Maintenance R-HSA-157579

Organism: Homo sapiens
Source: Enrichr library Reactome 2022
Set type: genes taking part in a curated pathway
Resource: https://reactome.org/download-data

Genes (92):
DSCC1 SLC19A1 TERT PPP6R3 H2BC3 H2AZ1 H2BC13 CCNA1 H2BC4 H2BC26 H2BC21 POLR2B ATRX H2BC14 PPP6C SHQ1 H2AZ2 RFC3 POLR2C H2BC17 H3-3B POLR2E POLA1 TERF2 H4C15
PCNA H2AC6 CHTF18 H2AJ POLD3 RFC2 POLR2D CCNA2 LRIG1 PRIM1 WRN PRIM2 H2AX DAXX H2BC15 CDK2 H2AB1 H2AC4 POLD1 POT1 H2BC11 RUVBL1 H2BC12 FEN1 ANKRD28
ACD H2BC5 POLR1B TERF2IP POLR2A H2BC9 H2AC14 GAR1 H2AC20 TINF2 STN1 H2BC1 RFC4 H2AC19 POLR1A POLR2J POLR2I DKC1 POLR2F H3-4 POLD2 RPA3 POLR2G BLM WRAP53
RFC5 NHP2 POLR2H CTC1 POLR2L CHTF8 RUVBL2 TERF1 H2BC12L POLA2 POLR2K PIF1 RTEL1 H2AC7 POLD4 DNA2 NOP10
